Organism: Bos taurus
Source: miRecords validated targets

Validated targets (2):
- MAP3K11 (mitogen-activated protein kinase kinase kinase 11): PMID 19170227
- ADAMTSL2 (ADAMTS like 2): PMID 19170227

microRNA: bta-miR-125a
